Organism: Canis lupus familiaris
Source: Gene Ontology annotations
Aspect: biological process
Evidence codes: IEA electronic annotation

Genes annotated directly (1):
- SLC35F2 (solute carrier family 35 member F2): involved in, IEA

GO term: tRNA queuosine(34) biosynthetic process from salvaged queuine
The chemical reactions and pathways resulting in the formation of tRNA queuosine(34) by salvaging available queuine.
Identifier: GO:0160255
Parent terms: is a tRNA queuosine(34) biosynthetic process
